Organism: Homo sapiens
Source: miEAA, GO Annotations mature

microRNAs (7):
hsa-let-7f-5p hsa-miR-19a-3p hsa-miR-200b-3p hsa-miR-21-5p hsa-miR-221-3p hsa-miR-222-3p hsa-miR-361-3p

microRNA set: negative regulation of apoptotic process (GO:0043066)
